Organism: Homo sapiens
Source: DSigDB
Evidence: PubChem bioassay activity

Targets (4):
- BAZ2B (bromodomain adjacent to zinc finger domain 2B): Potency 50.1187 uM
- CYP3A4 (cytochrome P450 family 3 subfamily A member 4): Potency 12.5893 uM
- NFE2L2 (NFE2 like bZIP transcription factor 2): Ratio Potency (uM) 0.538738 uM; Potency 1.0591 uM; Ratio Potency (uM) 1.65803 uM; Potency 2.169 uM
- RACGAP1 (Rac GTPase activating protein 1): IC50 9.0 uM

Compound: 3,3'-DIMETHOXYBENZIDINE
